# mesna

Organism: Homo sapiens
Source: DSigDB
Evidence: approved drug, PubChem bioassay activity

Targets (1):
- MAPT (microtubule associated protein tau): Potency 22.3872 uM
